Disease: Li-Takada-Miyake syndrome
Species: Drosophila melanogaster
Database: Alliance of Genome Resources disease annotations
Description: An autosomal recessive intellectual developmental disorder characterized by prenatal-onset growth impairment, developmental delay, mild intellectual disability, speech impairment, progressive and disproportionate microcephaly or small head, facial asymmetry, congenital heart anomaly, and brain structure abnormalities that has material basis in homozygous mutation in the GON4L gene on chromosome 1q22.
Identifier: DOID:0070801
Synonyms: GON4L-related disorder; LTMS
Parent terms: is a autosomal recessive intellectual developmental disorder; is a microcephaly; is a congenital heart disease; is a language disorder
Evidence codes: IEA electronic annotation

Associated genes (1):
- mute (muscle wasted): implicated via orthology, IEA based on GON4L (Hsa)
